# metal resistance: decreased (zinc(2+))

Organism: Saccharomyces cerevisiae S288C
Source: Saccharomyces Genome Database phenotype annotations

Genes whose perturbation gives this phenotype (228):
- MAY24: null, classical genetics, low sensitivity to ZnCl2 PMID:18394190
- DID4: null, classical genetics, low sensitivity to ZnCl2 PMID:18394190
- PMR1: null, classical genetics PMID:17314395
- YGL081W: null, systematic mutation set PMID:21212869
- PEP12: null, classical genetics, low sensitivity to ZnCl2 PMID:18394190; null, systematic mutation set PMID:21212869
- GLY1: null, classical genetics, low sensitivity to ZnCl2 PMID:18394190
- PEX6: null, classical genetics, minimal medium (SD agar), mutant is extremely sensitive to zinc PMID:21317551
- ATG10: null, classical genetics, minimal medium (SD agar) PMID:21317551
- VPS16: null, classical genetics, low sensitivity to ZnCl2 PMID:18394190; null, systematic mutation set PMID:21212869
- YDR269C: null, systematic mutation set PMID:21212869
- VMA1: null, classical genetics, low sensitivity to ZnCl2 PMID:18394190; null, systematic mutation set PMID:21212869
- SWI4: null, classical genetics, medium sensitivity to ZnCl2 PMID:18394190
- ATG31: null, classical genetics, minimal medium (SD agar) PMID:21317551
- VMA6 (H(+)-transporting V0 sector ATPase subunit d): null, classical genetics, medium sensitivity to ZnCl2 PMID:18394190
- HIM1: null, classical genetics, low sensitivity to ZnCl2 PMID:18394190
- ATG23: null, classical genetics, minimal medium (SD agar), mutant is extremely sensitive to zinc PMID:21317551
- TEF4: null, systematic mutation set PMID:21212869
- YKL169C: null, systematic mutation set PMID:21212869
- SNF12: null, systematic mutation set PMID:21212869
- TOR1: null, classical genetics, minimal medium (SD agar) PMID:21317551
- VPS41: null, classical genetics, medium sensitivity to ZnCl2 PMID:18394190
- IZH1: null, classical genetics PMID:15060275
- SEC22: null, classical genetics, medium sensitivity to ZnCl2 PMID:18394190
- TED1: null, classical genetics, medium sensitivity to ZnCl2 PMID:18394190
- MTQ2: null, classical genetics, low sensitivity to ZnCl2 PMID:18394190
- PCP1: null, systematic mutation set PMID:21212869
- VPS24: null, classical genetics, medium sensitivity to ZnCl2 PMID:18394190
- YAP1: null, classical genetics PMID:8360174; null, classical genetics, low sensitivity to ZnCl2 PMID:18394190
- GET1: null, systematic mutation set PMID:21212869
- HUR1: null, systematic mutation set PMID:21212869
- RPS21B: null, classical genetics, medium sensitivity to ZnCl2 PMID:18394190
- VPS53: null, systematic mutation set PMID:21212869
- RHO4: null, systematic mutation set PMID:21212869
- MXR2: null, systematic mutation set PMID:21212869
- MTC6: null, classical genetics, low sensitivity to ZnCl2 PMID:18394190
- ATG2: null, classical genetics, minimal medium (SD agar) PMID:21317551
- VMA4: null, classical genetics, medium sensitivity to ZnCl2 PMID:18394190
- YCK3: null, classical genetics, low sensitivity to ZnCl2 PMID:18394190
- SWI3: null, classical genetics, low sensitivity to ZnCl2 PMID:18394190
- FAB1: null, classical genetics, low sensitivity to ZnCl2 PMID:18394190; null, systematic mutation set PMID:21212869
- VPS38: null, classical genetics, minimal medium (SD agar) PMID:21317551
- ATG34: null, classical genetics, minimal medium (SD agar) PMID:21317551
- ERG6 (sterol 24-C-methyltransferase): null, classical genetics, low sensitivity to ZnCl2 PMID:18394190
- SVF1: null, classical genetics, minimal medium (SD agar) PMID:21317551
- TSA1: null, classical genetics, ZnCl2 (5mM) PMID:20858222
- CTR1: null, classical genetics, medium sensitivity to ZnCl2 PMID:18394190
- ATG18: null, classical genetics, minimal medium (SD agar) PMID:21317551
- BRO1: null, classical genetics, low sensitivity to ZnCl2 PMID:18394190
- RPS27B: null, classical genetics, low sensitivity to ZnCl2 PMID:18394190
- VAM6 (Vam6p): null, classical genetics, medium sensitivity to ZnCl2 PMID:18394190
- RTF1: null, classical genetics, low sensitivity to ZnCl2 PMID:18394190
- HAC1: null, classical genetics, low sensitivity to ZnCl2 PMID:18394190
- VMA21: null, classical genetics, low sensitivity to ZnCl2 PMID:18394190
- YMR057C: null, systematic mutation set PMID:21212869
- RGP1 (Rgp1p): null, classical genetics, medium sensitivity to ZnCl2 PMID:18394190
- FIG4 (phosphatidylinositol-3,5-bisphosphate 5-phosphatase): null, classical genetics, low sensitivity to ZnCl2 PMID:18394190
- MNN11: null, classical genetics, medium sensitivity to ZnCl2 PMID:18394190
- BRE2: null, classical genetics, low sensitivity to ZnCl2 PMID:18394190
- PEX14: null, classical genetics, minimal medium (SD agar) PMID:21317551
- SHP1: null, classical genetics, low sensitivity to ZnCl2 PMID:18394190
- SCH9: null, classical genetics, minimal medium (SD agar) PMID:21317551
- CSF1: null, classical genetics, medium sensitivity to ZnCl2 PMID:18394190
- CCZ1 (Ccz1p): null, classical genetics, minimal medium (SD agar), mutant is extremely sensitive to zinc PMID:21317551
- ATG29: null, classical genetics, minimal medium (SD agar) PMID:21317551
- SNF7: null, classical genetics, low sensitivity to ZnCl2 PMID:18394190
- VPS4: null, classical genetics, medium sensitivity to ZnCl2 PMID:18394190; null, systematic mutation set PMID:21212869
- YOR331C: null, systematic mutation set PMID:21212869
- BRE5: null, classical genetics, minimal medium (SD agar), mutant is extremely sensitive to zinc PMID:21317551
- ATG22: null, classical genetics, minimal medium (SD agar) PMID:21317551
- TLG2: null, classical genetics, medium sensitivity to ZnCl2 PMID:18394190; null, systematic mutation set PMID:21212869; null, classical genetics, minimal medium (SD agar), mutant is extremely sensitive to zinc PMID:21317551
- VMA8: null, classical genetics, medium sensitivity to ZnCl2 PMID:18394190; null, systematic mutation set PMID:21212869
- PAF1: null, classical genetics, medium sensitivity to ZnCl2 PMID:18394190
- APL5: null, classical genetics, low sensitivity to ZnCl2 PMID:18394190
- YDR271C: null, systematic mutation set PMID:21212869
- VPS29: null, classical genetics, low sensitivity to ZnCl2 PMID:18394190
- ATG1: null, classical genetics, minimal medium (SD agar) PMID:21317551
- YPT6: null, classical genetics, low sensitivity to ZnCl2 PMID:18394190
- DRS2 (aminophospholipid-translocating P4-type ATPase DRS2): null, systematic mutation set PMID:21212869
- VMA10: null, classical genetics, medium sensitivity to ZnCl2 PMID:18394190; null, systematic mutation set PMID:21212869
- ATG3: null, classical genetics, minimal medium (SD agar) PMID:21317551
- FTR1: null, classical genetics, medium sensitivity to ZnCl2 PMID:18394190; null, systematic mutation set PMID:21212869
- PEX3: null, classical genetics, minimal medium (SD agar) PMID:21317551
- VMA5: null, classical genetics PMID:17314395; null, classical genetics, medium sensitivity to ZnCl2 PMID:18394190; null, systematic mutation set PMID:21212869
- MEI5: null, classical genetics, medium sensitivity to ZnCl2 PMID:18394190
- MCH5: null, systematic mutation set PMID:21212869
- NUC1 (ribonuclease): null, classical genetics, minimal medium (SD agar) PMID:21317551
- PEP3: null, classical genetics, medium sensitivity to ZnCl2 PMID:18394190; null, classical genetics, minimal medium (SD agar), mutant is extremely sensitive to zinc PMID:21317551
- VPS34 (phosphatidylinositol 3-kinase VPS34): null, systematic mutation set PMID:21212869
- BCK1: null, classical genetics, medium sensitivity to ZnCl2 PMID:18394190
- YKL118W: null, systematic mutation set PMID:21212869
- UBI4: null, classical genetics, ZnCl2 (10μM), sensitive to stress, including metal PMID:40992376
- APM3 (Apm3p): null, classical genetics, low sensitivity to ZnCl2 PMID:18394190
- RNR1: null, systematic mutation set PMID:21212869
- PEP7: null, classical genetics, low sensitivity to ZnCl2 PMID:18394190
- ATG27: null, classical genetics, minimal medium (SD agar) PMID:21317551
- TOP1: null, systematic mutation set PMID:21212869
- ATX2: null, classical genetics, low sensitivity to ZnCl2 PMID:18394190
- GTR2 (Gtr2p): null, classical genetics, minimal medium (SD agar) PMID:21317551
- APE1: null, classical genetics, minimal medium (SD agar) PMID:21317551
- KCS1: null, classical genetics, medium sensitivity to ZnCl2 PMID:18394190
- NHX1 (bifunctional K:H/Na:H antiporter NHX1): null, systematic mutation set PMID:21212869
- SAM37: null, systematic mutation set PMID:21212869
- NUP170: null, classical genetics, medium sensitivity to ZnCl2 PMID:18394190
- MAL31: null, classical genetics, low sensitivity to ZnCl2 PMID:18394190
- ATG17: null, classical genetics, minimal medium (SD agar) PMID:21317551
- ERG2: null, classical genetics, medium sensitivity to ZnCl2 PMID:18394190
- CTK1: null, classical genetics, low sensitivity to ZnCl2 PMID:18394190
- VPH1: null, classical genetics, low sensitivity to ZnCl2 PMID:18394190; null, systematic mutation set PMID:21212869; null, classical genetics PMID:23296946
- VMA2: null, classical genetics, medium sensitivity to ZnCl2 PMID:18394190; null, systematic mutation set PMID:21212869
- GET2: null, classical genetics, low sensitivity to ZnCl2 PMID:18394190
- FET3: null, classical genetics, low sensitivity to ZnCl2 PMID:18394190; null, systematic mutation set PMID:21212869
- VPS1: null, classical genetics, low sensitivity to ZnCl2 PMID:18394190
- ATG14: null, classical genetics, minimal medium (SD agar) PMID:21317551
- MRE11: null, systematic mutation set PMID:21212869
- VPS52: null, systematic mutation set PMID:21212869
- BSD2: null, classical genetics, minimal medium (SD agar) PMID:21317551
- GEF1: null, classical genetics, medium sensitivity to ZnCl2 PMID:18394190; null, systematic mutation set PMID:21212869
- SIS2: null, classical genetics, medium sensitivity to ZnCl2 PMID:18394190
- VMA22: null, classical genetics, medium sensitivity to ZnCl2 PMID:18394190
- ALD6: null, classical genetics, minimal medium (SD agar) PMID:21317551
- MSR1: null, classical genetics, low sensitivity to ZnCl2 PMID:18394190
- VMA7: null, classical genetics, low sensitivity to ZnCl2 PMID:18394190; null, systematic mutation set PMID:21212869
- ZRC1: null, systematic mutation set PMID:21212869; null, classical genetics, minimal medium (SD agar), mutant is extremely sensitive to zinc PMID:21317551
- YCL007C: null, systematic mutation set PMID:21212869
- TAF14: null, classical genetics, medium sensitivity to ZnCl2 PMID:18394190
- MMS22: null, classical genetics, low sensitivity to ZnCl2 PMID:18394190
- UTH1: null, classical genetics, minimal medium (SD agar) PMID:21317551
- RAD6: null, classical genetics, low sensitivity to ZnCl2 PMID:18394190
- DBF2: null, classical genetics, low sensitivity to ZnCl2 PMID:18394190
- VMA11: null, classical genetics, medium sensitivity to ZnCl2 PMID:18394190; null, systematic mutation set PMID:21212869
- VID24: null, classical genetics, minimal medium (SD agar) PMID:21317551
- GYP1: null, systematic mutation set PMID:21212869
- COQ3: null, classical genetics, minimal medium (SD agar) PMID:21317551
- PHO80: null, classical genetics, zinc sulfate (10mM), reduced growth in the presence of zinc ions PMID:37574219
- VPS54: null, classical genetics, low sensitivity to ZnCl2 PMID:18394190
- IRS4 (Irs4p): null, classical genetics, low sensitivity to ZnCl2 PMID:18394190
- ATG19: null, classical genetics, minimal medium (SD agar) PMID:21317551
- APS3 (Aps3p): null, classical genetics, medium sensitivity to ZnCl2 PMID:18394190
- VPS27: null, classical genetics, medium sensitivity to ZnCl2 PMID:18394190; null, systematic mutation set PMID:21212869
- YPT7: null, systematic mutation set PMID:21212869
- SLM4: null, classical genetics, minimal medium (SD agar), mutant is extremely sensitive to zinc PMID:21317551
- LOA1: null, classical genetics, medium sensitivity to ZnCl2 PMID:18394190
- MTC4: null, classical genetics, low sensitivity to ZnCl2 PMID:18394190
- TPD3: null, systematic mutation set PMID:21212869
- ATG11: null, classical genetics, minimal medium (SD agar), mutant is extremely sensitive to zinc PMID:21317551
- OPT2: null, systematic mutation set PMID:21212869
- AIF1: null, classical genetics, minimal medium (SD agar) PMID:21317551
- SNF1: null, classical genetics, minimal medium (SD agar), mutant is extremely sensitive to zinc PMID:21317551
- RAV1: unspecified, classical genetics PMID:15090613; null, classical genetics, medium sensitivity to ZnCl2 PMID:18394190; null, systematic mutation set PMID:21212869
- VMA16: null, classical genetics, medium sensitivity to ZnCl2 PMID:18394190; null, systematic mutation set PMID:21212869
- BEM1: null, systematic mutation set PMID:21212869
- PEP4: null, classical genetics, minimal medium (SD agar) PMID:21317551
- PRO2: null, classical genetics, low sensitivity to ZnCl2 PMID:18394190
- LAP3: null, classical genetics, minimal medium (SD agar) PMID:21317551
- GTR1: null, classical genetics, minimal medium (SD agar) PMID:21317551
- YDR455C: null, systematic mutation set PMID:21212869
- CTK3: null, classical genetics, low sensitivity to ZnCl2 PMID:18394190
- ATG21: null, classical genetics, minimal medium (SD agar), mutant is extremely sensitive to zinc PMID:21317551
- SOD1: null, classical genetics, medium sensitivity to ZnCl2 PMID:18394190; null, classical genetics, ZnCl2 (5mM) PMID:20858222; null, systematic mutation set PMID:21212869
- VMA9: null, classical genetics, low sensitivity to ZnCl2 PMID:18394190
- SLT2: null, classical genetics, medium sensitivity to ZnCl2 PMID:18394190
- TUM1: null, systematic mutation set PMID:21212869
- NVJ1: null, classical genetics, minimal medium (SD agar) PMID:21317551
- VPS3: null, classical genetics, medium sensitivity to ZnCl2 PMID:18394190; null, systematic mutation set PMID:21212869
- ERV14: null, classical genetics, zinc sulfate (7mM), increased sensitivity to treatment with 7mM ZnSo4 relative to wt PMID:42026727
- ATG20: null, classical genetics, minimal medium (SD agar), mutant is extremely sensitive to zinc PMID:21317551
- HOM6: null, classical genetics, low sensitivity to ZnCl2 PMID:18394190
- MCA1: null, classical genetics, minimal medium (SD agar) PMID:21317551
- RIB4: null, systematic mutation set PMID:21212869
- MSS11: null, classical genetics, medium sensitivity to ZnCl2 PMID:18394190
- GSY1: null, classical genetics, minimal medium (SD agar) PMID:21317551
- VAM7: null, classical genetics, high sensitivity to ZnCl2 PMID:18394190
- CCR4: null, classical genetics, low sensitivity to ZnCl2 PMID:18394190; null, systematic mutation set PMID:21212869
- DOA4: null, systematic mutation set PMID:21212869
- VPS45: null, classical genetics, low sensitivity to ZnCl2 PMID:18394190; null, classical genetics, minimal medium (SD agar) PMID:21317551
- SWI6: null, classical genetics, low sensitivity to ZnCl2 PMID:18394190
- CCC2: null, systematic mutation set PMID:21212869
- ARE1: null, classical genetics, low sensitivity to ZnCl2 PMID:18394190
- AFT1: null, classical genetics, medium sensitivity to ZnCl2 PMID:18394190; null, systematic mutation set PMID:21212869
- CDC50: null, systematic mutation set PMID:21212869
- TUL1: null, classical genetics, minimal medium (SD agar) PMID:21317551
- ICE2: null, classical genetics, low sensitivity to ZnCl2 PMID:18394190
- DSK2: null, classical genetics, minimal medium (SD agar) PMID:21317551
- VPH2: null, classical genetics, medium sensitivity to ZnCl2 PMID:18394190
- ATG26 (sterol 3-beta-glucosyltransferase): null, classical genetics, minimal medium (SD agar) PMID:21317551
- UBP3: null, classical genetics, minimal medium (SD agar), mutant is extremely sensitive to zinc PMID:21317551
- ATG9: null, classical genetics, minimal medium (SD agar) PMID:21317551
- IZH2: null, classical genetics PMID:15060275
- TOM5: null, classical genetics, medium sensitivity to ZnCl2 PMID:18394190
- VAM3: null, classical genetics, low sensitivity to ZnCl2 PMID:18394190
- YDJ1: null, classical genetics, low sensitivity to ZnCl2 PMID:18394190
- RIM15 (protein kinase RIM15): null, classical genetics, minimal medium (SD agar) PMID:21317551
- ATG4 (cysteine protease ATG4): null, classical genetics, minimal medium (SD agar) PMID:21317551
- ATG13: null, classical genetics, minimal medium (SD agar) PMID:21317551
- MON1: null, systematic mutation set PMID:21212869; null, classical genetics, minimal medium (SD agar), mutant is extremely sensitive to zinc PMID:21317551
- RPL14A: null, classical genetics, low sensitivity to ZnCl2 PMID:18394190
- PHO85: null, classical genetics, low sensitivity to ZnCl2 PMID:18394190; null, systematic mutation set PMID:21212869
- ERG24 (delta(14)-sterol reductase): null, classical genetics, medium sensitivity to ZnCl2 PMID:18394190
- VTC1: null, classical genetics, medium sensitivity to ZnCl2 PMID:18394190
- RAS1: null, classical genetics, minimal medium (SD agar) PMID:21317551
- ATG5: null, classical genetics, minimal medium (SD agar) PMID:21317551
- VPS51: null, classical genetics, high sensitivity to ZnCl2 PMID:18394190; null, systematic mutation set PMID:21212869
- MAP1: null, systematic mutation set PMID:21212869
- SAC1: null, classical genetics, medium sensitivity to ZnCl2 PMID:18394190; null, systematic mutation set PMID:21212869
- VMA13: null, classical genetics, high sensitivity to ZnCl2 PMID:18394190; null, systematic mutation set PMID:21212869
- KEX2: null, systematic mutation set PMID:21212869
- YNL120C: null, systematic mutation set PMID:21212869
- VPS9: null, systematic mutation set PMID:21212869
- SPT20: null, classical genetics, low sensitivity to ZnCl2 PMID:18394190; null, systematic mutation set PMID:21212869
- MNR2: null, classical genetics PMID:19720860
- YPK9: null, classical genetics, 60-80% reduction in yield of biomass and a 38-50% reduction in growth rate relative to wt; similar r PMID:32954262
- VTC4: null, classical genetics, medium sensitivity to ZnCl2 PMID:18394190; null, classical genetics, minimal medium (SD agar), mutant is extremely sensitive to zinc PMID:21317551
- ATG32: null, classical genetics, minimal medium (SD agar) PMID:21317551
- PTC1: null, classical genetics, medium sensitivity to ZnCl2 PMID:18394190; null, systematic mutation set PMID:21212869
- RAS2: null, classical genetics, minimal medium (SD agar) PMID:21317551
- VPS36: null, classical genetics, low sensitivity to ZnCl2 PMID:18394190
- PEP5: null, classical genetics, low sensitivity to ZnCl2 PMID:18394190
- ATG33: null, classical genetics, minimal medium (SD agar) PMID:21317551
- VMA3: null, classical genetics, high sensitivity to ZnCl2 PMID:18394190; null, systematic mutation set PMID:21212869
- PAT1: null, classical genetics, medium sensitivity to ZnCl2 PMID:18394190
- XRN1: null, classical genetics, low sensitivity to ZnCl2 PMID:18394190; null, systematic mutation set PMID:21212869
- PKR1: null, classical genetics, medium sensitivity to ZnCl2 PMID:18394190; null, systematic mutation set PMID:21212869
- NIS1: null, systematic mutation set PMID:21212869
- VPS15: null, systematic mutation set PMID:21212869; null, classical genetics, minimal medium (SD agar), mutant is extremely sensitive to zinc PMID:21317551
- APL6: null, classical genetics, low sensitivity to ZnCl2 PMID:18394190
- PHO86: null, classical genetics, low sensitivity to ZnCl2 PMID:18394190
- POP2 (CCR4-NOT core DEDD family RNase subunit POP2): null, classical genetics, low sensitivity to ZnCl2 PMID:18394190; null, systematic mutation set PMID:21212869
- PPQ1: null, classical genetics, medium sensitivity to ZnCl2 PMID:18394190

Parent terms: is a metal resistance: decreased
